Organism: Homo sapiens
Source: CellMarker 2.0
Tissue: Lung
Condition: normal

Marker genes (5):
- MUC5B (mucin 5B, oligomeric mucus/gel-forming): single-cell sequencing (PMID 27942595)
- AQP3 (aquaporin 3 (Gill blood group)): single-cell sequencing (PMID 27942595)
- MUC5AC (mucin 5AC, oligomeric mucus/gel-forming): single-cell sequencing (PMID 27942595)
- PIGR (polymeric immunoglobulin receptor): single-cell sequencing (PMID 27942595)
- SCGB1A1 (secretoglobin family 1A member 1): single-cell sequencing (PMID 27942595)

Cell type: Airway secretory cell, Lung
Cell Ontology: CL:1000272
Papers: Single-cell RNA sequencing identifies diverse roles of epithelial cells in idiopathic pulmonary fibrosis. JCI insight 2016 (PMID 27942595)
